# cisd1

Organism: Homo sapiens
Source: Harmonizome dataset GeneRIF Biological Term Annotations
Set type: biological term
Association: gene-biological term associations from literature-supported statements describing functions of genes
Measurement: association by literature curation

CDGSH iron sulfur domain 1. This gene encodes a protein with a CDGSH iron-sulfur domain and has been shown to bind a redox-active [2Fe-2S] cluster. The encoded protein has been localized to the outer membrane of mitochondria and is thought to play a role in regulation of oxidation. Genes encoding similar proteins are located on chromosomes 4 and 17, and a pseudogene of this gene is located on chromosome 2. [provided by RefSeq, Feb 2012] (NCBI Entrez Gene Database, 55847)

Genes (2):
- CISD2 (CDGSH iron sulfur domain 2)
- CISD1 (CDGSH iron sulfur domain 1)
